# 15705901-Table1

Organism: Homo sapiens
Source: Harmonizome dataset GeneSigDB Published Gene Signatures
Set type: PubMedID
Association: gene-PubMedID associations by PubMedID of publication reporting gene signature
Measurement: association by data aggregation

Genes (15):
TGFA, AK3, COL5A1, TGM2, PDGFRA, STC1, CA9, COL5A2, HDAC1, BNIP3, P4HA1, PLOD2, VEGFC, ADM, PDGFRB

Study: PMID:15705901
Link: http://genesigdb.org/genesigdb/signaturedetail.jsp?signatureId=15705901-Table1
